Disease: Rolandic epilepsy-paroxysmal exercise-induced dystonia-writer's cramp syndrome
Species: Rattus norvegicus
Database: Alliance of Genome Resources disease annotations
Description: An infancy electroclinical syndrome characterized by onset of focal seizures in infancy and exercise-induced dystonia in childhood that has material basis in homozygous or compound heterozygous mutation in the TBC1D24 gene on chromosome 16p13.3.
Identifier: DOID:0111645
Synonyms: EPRPDC; RE-PED-WC; Rolandic epilepsy, with paroxysmal exercise-induced dystonia and writer's cramp; Rolandic-type focal motor epilepsy and exercise-induced dystonia
Parent terms: is a infancy electroclinical syndrome; is a autosomal recessive disease; is a benign epilepsy with centrotemporal spikes; is a dystonia
Evidence codes: IEA electronic annotation

Associated genes (1):
- Tbc1d24 (TBC1 domain family, member 24): implicated via orthology, IEA based on TBC1D24 (Hsa), sky (Dme)
